# decreased igg1 level

Organism: Mus musculus (genes given as human orthologs)
Source: Harmonizome dataset MPO Gene-Phenotype Associations
Set type: phenotype
Association: gene-phenotype associations from phenotyping studies of knockout mice
Measurement: association by various assays depending on phenotype

less than normal immunoglobulin class G1 level (Mammalian Phenotype Ontology, MP_0008495)

Genes (116):
- AICDA (activation induced cytidine deaminase)
- AKAP13 (A-kinase anchoring protein 13)
- ARID3A (AT-rich interaction domain 3A)
- ATP11C (ATPase phospholipid transporting 11C (ATP11C blood group))
- BACH2 (BACH transcriptional regulator 2)
- BATF (basic leucine zipper ATF-like transcription factor)
- BCL6 (BCL6 transcription repressor)
- BIRC3 (baculoviral IAP repeat containing 3)
- BMAL1 (basic helix-loop-helix ARNT like 1)
- C3AR1 (complement C3a receptor 1)
- CARD11 (caspase recruitment domain family member 11)
- CD19 (CD19 molecule)
- CD22 (CD22 molecule)
- CD274 (CD274 molecule)
- CD28 (CD28 molecule)
- CD36 (CD36 molecule (CD36 blood group))
- CD37 (CD37 molecule)
- CD40 (CD40 molecule)
- CD40LG (CD40 ligand)
- CD79A (CD79a molecule)
- CD79B (CD79b molecule)
- CD81 (CD81 molecule)
- CD83 (CD83 molecule)
- CHD7 (chromodomain helicase DNA binding protein 7)
- CR2 (complement C3d receptor 2)
- DBNL (drebrin like)
- DLL1 (delta like canonical Notch ligand 1)
- FCER1G (Fc epsilon receptor Ig)
- FCER2 (Fc epsilon receptor II)
- FCMR (Fc mu receptor)
- FLI1 (Fli-1 proto-oncogene, ETS transcription factor)
- FNIP1 (folliculin interacting protein 1)
- FPR2 (formyl peptide receptor 2)
- GCNT3 (glucosaminyl (N-acetyl) transferase 3, mucin type)
- GIMAP1-GIMAP5 (GIMAP1-GIMAP5 readthrough)
- HLA-DQB1 (major histocompatibility complex, class II, DQ beta 1)
- HOXC4 (homeobox C4)
- HRH4 (histamine receptor H4)
- ICOS (inducible T cell costimulator)
- ICOSLG (inducible T cell costimulator ligand)
- IFNAR2 (interferon alpha and beta receptor subunit 2)
- IFT38 (intraflagellar transport 38)
- IGHG1 (immunoglobulin heavy constant gamma 1 (G1m marker))
- IGHM (immunoglobulin heavy constant mu)
- IGLL1 (immunoglobulin lambda like polypeptide 1)
- IL13 (interleukin 13)
- IL17A (interleukin 17A)
- IL21 (interleukin 21)
- IL21R (interleukin 21 receptor)
- IL4 (interleukin 4)
- IL4R (interleukin 4 receptor)
- IL5RA (interleukin 5 receptor subunit alpha)
- IL6ST (interleukin 6 cytokine family signal transducer)
- IRF4 (interferon regulatory factor 4)
- ITFG2 (integrin alpha FG-GAP repeat containing 2)
- ITPKB (inositol-trisphosphate 3-kinase B)
- KDM8 (lysine demethylase 8 (putative))
- LAIR1 (leukocyte associated immunoglobulin like receptor 1)
- LCK (LCK proto-oncogene, Src family tyrosine kinase)
- LTA (lymphotoxin alpha)
- LTB (lymphotoxin beta)
- MAP3K8 (mitogen-activated protein kinase kinase kinase 8)
- MAP4K3 (mitogen-activated protein kinase kinase kinase kinase 3)
- MAVS (mitochondrial antiviral signaling protein)
- MIR155 (microRNA 155)
- MSH2 (mutS homolog 2)
- MYBL1 (MYB proto-oncogene like 1)
- NEDD4 (NEDD4 E3 ubiquitin protein ligase)
- NFATC1 (nuclear factor of activated T cells 1)
- NFIL3 (nuclear factor, interleukin 3 regulated)
- NFKB1 (nuclear factor kappa B subunit 1)
- NFKB2 (nuclear factor kappa B subunit 2)
- NFKBIA (NFKB inhibitor alpha)
- NFKBID (NFKB inhibitor delta)
- NHEJ1 (non-homologous end joining factor 1)
- NLRP10 (NLR family pyrin domain containing 10)
- NUP98 (nucleoporin 98 and 96 precursor)
- PIK3CD (phosphatidylinositol-4,5-bisphosphate 3-kinase catalytic subunit delta)
- POLQ (DNA polymerase theta)
- POU2AF1 (POU class 2 homeobox associating factor 1)
- POU2F2 (POU class 2 homeobox 2)
- PRKD2 (protein kinase D2)
- PRMT8 (protein arginine methyltransferase 8)
- PRPSAP2 (phosphoribosyl pyrophosphate synthetase associated protein 2)
- PTGS2 (prostaglandin-endoperoxide synthase 2)
- PVR (PVR cell adhesion molecule)
- RASGRP3 (RAS guanyl releasing protein 3)
- REL (REL proto-oncogene, NF-kB subunit)
- RELA (RELA proto-oncogene, NF-kB subunit)
- RFX5 (regulatory factor X5)
- RIF1 (replication timing regulatory factor 1)
- RNF168 (ring finger protein 168)
- RNF8 (ring finger protein 8)
- RSAD2 (radical S-adenosyl methionine domain containing 2)
- RUVBL2 (RuvB like AAA ATPase 2)
- SASH3 (SAM and SH3 domain containing 3)
- SDC1 (syndecan 1)
- SH2D1A (SH2 domain containing 1A)
- SH2D3C (SH2 domain containing 3C)
- SH3BP2 (SH3 domain binding protein 2)
- SPIB (Spi-B transcription factor)
- SPNS2 (SPNS lysolipid transporter 2, sphingosine-1-phosphate)
- SPPL2A (signal peptide peptidase like 2A)
- STAT6 (signal transducer and activator of transcription 6)
- SYK (spleen associated tyrosine kinase)
- TLR7 (toll like receptor 7)
- TLR8 (toll like receptor 8)
- TNF (tumor necrosis factor)
- TNFRSF13B (TNF receptor superfamily member 13B)
- TNFRSF13C (TNF receptor superfamily member 13C)
- TNFRSF1A (TNF receptor superfamily member 1A)
- TRAF5 (TNF receptor associated factor 5)
- TYK2 (tyrosine kinase 2)
- VAV1 (vav guanine nucleotide exchange factor 1)
- VAV2 (vav guanine nucleotide exchange factor 2)
- ZEB1 (zinc finger E-box binding homeobox 1)

Link: http://www.informatics.jax.org/searches/Phat.cgi?id=MP:0008495
